Gene set: HP_LONG_FINGERS
Species: Homo sapiens
Database: MSigDB 2026.2.Hs, Human Phenotype Ontology
Description: Long fingers. The middle finger is more than 2 SD above the mean for newborns 27 to 41 weeks EGA or above the 97th centile for children from birth to 16 years of age AND the five digits retain their normal length proportions relative to each other (i.e., it is not the case that the middle finger is the only lengthened digit), or, Fingers that appear disproportionately long compared to the palm of the hand. [PMID:19125433]
Exact source: HP:0100807

Members (346):
YRDC, SMC1A, DPH5, SMARCA2, MAGEL2, AIP, ALG3, NR4A2, CTBP1, PQBP1, CDC42, TRPM3, DPAGT1, CCNK, BORCS8, VAC14, MAP3K7, COL11A1, PHF6, ATP2B1, KDSR, TPR, DSE, HEATR3, ARVCF,
INPPL1, MTM1, LAGE3, FSHR, EMILIN1, SON, GNAI1, UGGT1, TCF4, PYCR2, PIGA, DLX5, CNTN1, KMT2E, MED12L, LARS1, EED, HNRNPH1, JKAMP, CRNKL1, CDKL5, NDC1, SIN3A, FARSA, PRDM5,
PEPD, FGFR3, SRSF1, FLNA, ELFN1, ZFX, TGFBR2, NAA80, PLAA, THSD4, ACTG2, MSH4, GNB1, H3-3A, PSMD12, SUFU, ALG14, POLR3H, PUF60, FEM1B, MTHFS, CBS, SATB2, CTCF, RNF13,
DHX30, TP53RK, SCN9A, NAA10, HUWE1, TELO2, TMEM94, SH2B1, BGN, WASF1, ABL1, EHMT1, GP1BB, IRX5, TBCK, SLC39A13, PIGN, DPYSL5, TWIST1, SUPT16H, BIN1, ADNP, PCGF2, NR5A1, RETREG1,
MOCS3, COL6A2, NSD2, SLC12A6, NFIX, ZMYM2, ZEB2, GJA1, ZNF469, BCL11A, BRF1, PTCH2, SLC13A1, SCARF2, HERC1, NPR3, UNC80, REL, ASXL3, RNU4-2, WLS, BNC1, MAT2A, ASXL1, ADAMTSL1,
SMS, MAPRE2, RUNX2, KMT2A, LETM1, POR, SPTAN1, OTUD6B, XYLT2, PUM1, PIGV, COL3A1, GJB3, CRLF1, AMOTL1, BMP15, KCNE5, COL1A2, SMARCAD1, SPEN, STUB1, H3-3B, ASPH, RPS6KA3, PRR12,
ACSL4, ZSWIM7, EIF2S3, VPS13B, SETD1B, HIRA, PSMB8, TUBB, CTSC, FIG4, TBX1, GPR101, TFE3, GNB2, IPO8, PAX1, FOXE3, WNK1, NPR2, UFD1, B3GALT6, COMT, XPO1, ELN, PTCH1,
GATA4, TRAPPC9, CPLX1, EBF3, SOX6, SLC2A10, LAS1L, NKAP, RUSC2, C1R, B4GALT7, RNU2-2, DOCK3, SPEG, ZNHIT3, PHGDH, PAPPA2, SLC6A1, HECTD4, USP9X, TTN, CNOT3, GABRA3, GTPBP1, SLC4A10,
ODC1, FBN1, MAF, ATRX, SNIP1, AMMECR1, YY1, FBXO11, SVBP, GATAD2B, SMAD4, CHD4, DDX6, HNRNPH2, MYLK, FBLN5, FGFR2, MAPK1, NR2F1, PTRH2, MED12, GTPBP2, CLCN3, KATNB1, PIEZO2,
FBN2, PHIP, KIFBP, H4C5, PMM2, KDM2B, TGFBR1, ATXN7L3, KDM5C, COL2A1, NUP107, CPT2, RECQL, DHRS3, TBR1, EBP, SLC25A12, RNU5B-1, PLOD1, BRD4, ECE1, MYH11, DLG4, MAP1B, SLC32A1,
KIF7, TRIO, LOX, CIC, ZDHHC9, CRKL, POLR3A, COG7, PSMC3IP, FIGLA, NALCN, LRRC7, MRPS22, SMARCE1, EXOSC5, DONSON, MYMK, TRA2B, COL12A1, RPL10, AHDC1, CRELD1, TNNT3, SLC25A46, ARID2,
TGFB2, TGFB3, RYR1, UBE3B, PRKAR1B, COPB1, SEC24C, GATA2, MFAP5, CLP1, SLC6A11, SPIDR, ALG12, KIF1A, BCR, AMER1, PHF21A, NARS1, CYP26B1, RBSN, FBXO22, BMP1, PHF8, NELFA, AEBP1,
EFEMP2, CNKSR2, UBR5, PIGG, ZMIZ1, HEY2, BCORL1, HIVEP2, DYRK1A, IARS2, HDAC8, SMAD2, CDC42BPB, RFX7, PIGB, TMCO1, SMAD3, EFEMP1, KMT2C, SPOP, RREB1, KDM1A, GON4L, PRKG1, SOX5,
CHST14, EXOC6B, TCF20, ACBD6, LMNB2, UPF3B, RAB11B, MED16, SKI, SIM1, PRIM1, ACTA2, JMJD1C, GJB4, ARX, OSGEP, TBX4, NSDHL, MYOD1, CHRNG, CCDC88A
